Gene set: cellular respiration
Species: Homo sapiens
Database: Harmonizome dataset GO Biological Process Annotations 2025
Description: The enzymatic release of energy from inorganic and organic compounds (especially carbohydrates and fats) which either requires oxygen (aerobic respiration) or does not (anaerobic respiration). (Gene Ontology, GO_0045333)
Link: http://amigo.geneontology.org/amigo/term/GO:0045333
Set type: biological process
Association: gene-biological process associations from curated gene annotations
Measurement: association by literature curation

Genes (86):
- SIRT3 (sirtuin 3)
- NDUFB5 (NADH:ubiquinone oxidoreductase subunit B5)
- HCCS (holocytochrome c synthase)
- COX7A2 (cytochrome c oxidase subunit 7A2)
- MTFR2 (mitochondrial fission regulator 2)
- UQCRC1 (ubiquinol-cytochrome c reductase core protein 1)
- UQCRFS1 (ubiquinol-cytochrome c reductase, Rieske iron-sulfur polypeptide 1)
- SDHAF4 (succinate dehydrogenase complex assembly factor 4)
- NDUFB10 (NADH:ubiquinone oxidoreductase subunit B10)
- OXA1L (OXA1L mitochondrial inner membrane insertase)
- NDUFS5 (NADH:ubiquinone oxidoreductase subunit S5)
- UQCR10 (ubiquinol-cytochrome c reductase, complex III subunit X)
- COX5B (cytochrome c oxidase subunit 5B)
- NDUFB8 (NADH:ubiquinone oxidoreductase subunit B8)
- ETFA (electron transfer flavoprotein subunit alpha)
- NDUFS2 (NADH:ubiquinone oxidoreductase core subunit S2)
- NDUFA2 (NADH:ubiquinone oxidoreductase subunit A2)
- COX4I1 (cytochrome c oxidase subunit 4I1)
- NDUFA9 (NADH:ubiquinone oxidoreductase subunit A9)
- MTFR1 (mitochondrial fission regulator 1)
- COX6A1 (cytochrome c oxidase subunit 6A1)
- NDUFC2 (NADH:ubiquinone oxidoreductase subunit C2)
- COX8A (cytochrome c oxidase subunit 8A)
- NDUFB2 (NADH:ubiquinone oxidoreductase subunit B2)
- LYRM7 (LYR motif containing 7)
- NDUFA5 (NADH:ubiquinone oxidoreductase subunit A5)
- NDUFB7 (NADH:ubiquinone oxidoreductase subunit B7)
- UQCRQ (ubiquinol-cytochrome c reductase complex III subunit VII)
- CCNI (cyclin I)
- PPARGC1A (PPARG coactivator 1 alpha)
- NDUFS4 (NADH:ubiquinone oxidoreductase subunit S4)
- NDUFA7 (NADH:ubiquinone oxidoreductase subunit A7)
- SLC25A13 (solute carrier family 25 member 13)
- NDUFB3 (NADH:ubiquinone oxidoreductase subunit B3)
- NDUFV2 (NADH:ubiquinone oxidoreductase core subunit V2)
- CHCHD5 (coiled-coil-helix-coiled-coil-helix domain containing 5)
- NDUFA3 (NADH:ubiquinone oxidoreductase subunit A3)
- SURF1 (SURF1 cytochrome c oxidase assembly factor)
- NDUFA6 (NADH:ubiquinone oxidoreductase subunit A6)
- CYCS (cytochrome c, somatic)
- MTLN (mitoregulin)
- NDUFB11 (NADH:ubiquinone oxidoreductase subunit B11)
- ATP5F1D (ATP synthase F1 subunit delta)
- SDHA (succinate dehydrogenase complex flavoprotein subunit A)
- NDUFA8 (NADH:ubiquinone oxidoreductase subunit A8)
- ETFB (electron transfer flavoprotein subunit beta)
- NDUFV3 (NADH:ubiquinone oxidoreductase subunit V3)
- COX6C (cytochrome c oxidase subunit 6C)
- NDUFA1 (NADH:ubiquinone oxidoreductase subunit A1)
- COX5A (cytochrome c oxidase subunit 5A)
- MDH2 (malate dehydrogenase 2)
- NDUFAB1 (NADH:ubiquinone oxidoreductase subunit AB1)
- SLC25A14 (solute carrier family 25 member 14)
- BLOC1S1 (biogenesis of lysosomal organelles complex 1 subunit 1)
- ETFDH (electron transfer flavoprotein dehydrogenase)
- NDUFV1 (NADH:ubiquinone oxidoreductase core subunit V1)
- ETFRF1 (electron transfer flavoprotein regulatory factor 1)
- PCDHGA5 (protocadherin gamma subfamily A, 5)
- COX6B1 (cytochrome c oxidase subunit 6B1)
- NDUFS3 (NADH:ubiquinone oxidoreductase core subunit S3)
- SDHB (succinate dehydrogenase complex iron sulfur subunit B)
- NDUFS6 (NADH:ubiquinone oxidoreductase subunit S6)
- NDUFA10 (NADH:ubiquinone oxidoreductase subunit A10)
- UQCR11 (ubiquinol-cytochrome c reductase, complex III subunit XI)
- UQCRH (ubiquinol-cytochrome c reductase hinge protein)
- MFN2 (mitofusin 2)
- NDUFA11 (NADH:ubiquinone oxidoreductase subunit A11)
- NDUFA13 (NADH:ubiquinone oxidoreductase subunit A13)
- UQCRB (ubiquinol-cytochrome c reductase binding protein)
- NDUFS8 (NADH:ubiquinone oxidoreductase core subunit S8)
- NDUFB1 (NADH:ubiquinone oxidoreductase subunit B1)
- NDUFA12 (NADH:ubiquinone oxidoreductase subunit A12)
- NDUFS1 (NADH:ubiquinone oxidoreductase core subunit S1)
- NDUFB4 (NADH:ubiquinone oxidoreductase subunit B4)
- UQCRC2 (ubiquinol-cytochrome c reductase core protein 2)
- COXFA4 (cytochrome c oxidase associated subunit FA4)
- COX7B (cytochrome c oxidase subunit 7B)
- NDUFB9 (NADH:ubiquinone oxidoreductase subunit B9)
- NDUFC1 (NADH:ubiquinone oxidoreductase subunit C1)
- COX7C (cytochrome c oxidase subunit 7C)
- NDUFB6 (NADH:ubiquinone oxidoreductase subunit B6)
- NR4A3 (nuclear receptor subfamily 4 group A member 3)
- NDUFS7 (NADH:ubiquinone oxidoreductase core subunit S7)
- COX4I2 (cytochrome c oxidase subunit 4I2)
- SDHC (succinate dehydrogenase complex subunit C)
- MTFR1L (mitochondrial fission regulator 1 like)
